Organism: Homo sapiens
Source: Enrichr library Enrichr Submissions TF-Gene Coocurrence
Set type: genes that most often occur with a transcription factor in gene lists submitted by users
Resource: http://amp.pharm.mssm.edu/Enrichr

Genes (299):
ALDOA, HSPA5, PHGDH, MAP4, HNRNPU, EIF4G1, PITRM1, MYH9, HUWE1, IARS1, HSP90AA1, ACTB, NASP, SOX4, CAPRIN1, MYBBP1A, DDR2, HSPD1, DDX21, PTBP1, HSP90AB1, SRSF2, DDX17, LBR, MKI67,
SRRM2, HOOK2, BAZ1A, EZH2, PA2G4, CBX3, PTMA, TMPO, EWSR1, PRDX1, STIP1, MTHFD2, PKN1, SMARCC2, EIF3A, UBAP2L, EEF1A1, LARP1, LMNB1, FASN, SRRM1, RBM25, GNAS, CCNB1, SMARCA2,
NONO, TPX2, SERBP1, STAT3, SRSF3, XRCC5, PUM1, DNMT1, PSAT1, HNRNPAB, SRSF1, ATRX, ACTG1, XRCC6, BZW2, DDX5, PRKDC, EEF2, HCFC1, MAPK1, CCT5, HNRNPL, MAT2A, THRAP3, RANBP2,
CALR, TPR, RBBP4, G3BP1, CANX, DDX3X, PRPF40A, MSH6, MCM6, SNRNP200, DHX9, KIF11, RACK1, DYNC1H1, HSP90B1, TFRC, RAN, TRAF3, ELAVL1, GAPDH, TOP2A, EP300, PKM, PCNA, CFL1,
NUCKS1, YWHAQ, STMN1, MACF1, NOLC1, AURKB, KHDRBS1, POLR1B, MATR3, RBM39, IPO5, MRPS12, ILF2, IGF1R, WNK1, SRCAP, CELSR1, SSRP1, MRPS7, ANXA2, MCM4, PDPK1, HNRNPM, SMC3, YWHAE,
HNRNPD, TPM1, HSPH1, SMC4, CDC20, RCC2, EIF4B, PABPC1, UHRF1, SMC2, MAP4K4, ARID1A, RAD21, BAZ1B, NOP58, IQGAP1, TCERG1, HSPA8, RSL1D1, VIM, RPLP0, TUBB, NUP153, MARCKSL1, CCND1,
CKAP5, SF3B1, TRA2B, SET, HNRNPH1, SMC1A, KPNA2, STAT1, HNRNPC, FBL, NOP56, TUBA1B, KDM5B, YWHAZ, CREBBP, RPS6, HSPA9, MYC, RUVBL1, KPNB1, MDN1, XPO1, EZR, DPYSL2, HSPA4,
SYNCRIP, ILF3, FLNA, MCM7, CDK4, LRIG1, PBRM1, CBX5, USP7, GPI, SIN3A, SFPQ, GNL3, POLR2A, CSE1L, HDAC1, MCM5, TOP1, SPTBN1, KIF5B, AHNAK, CCNA2, KHSRP, HOOK1, DHX15,
RPL3, YBX1, CCT3, EIF3B, PDS5A, TUBA1A, SMARCA5, VCP, JUN, CCT4, KDM1A, PSIP1, PNN, LDHA, HDGF, HNRNPF, NCOR1, POLR1G, NAP1L1, EPRS1, RPS3, RTN4, HMGB1, LMNA, NCOA3,
HMGA1, NCAPD2, HDAC2, CAD, XRN2, PRRC2C, GTF2I, RANBP1, NCOR2, RRM1, TOP2B, ACTN1, CNOT1, FUBP1, EIF4A1, PRKCSH, BCLAF1, PRPF8, ATP2A2, HNRNPR, MCM3, SRSF6, CDK1, CTDSP2, CTNNB1,
NPM1, BRCA1, ACLY, TRIM28, HNRNPK, RRM2, CDK6, FLNB, CLTC, CCT2, DEK, ANP32B, SF3B3, CTNNA1, PCBP2, HNRNPA3, SMARCA4, CHD4, EGR1, ACTN4, ENO1, PARP1, BHLHE40, PXDN, ACTL6A,
PTGES3, HMGB2, PAICS, GSK3B, SP1, MTHFD1, LRPPRC, RPS2, MSH2, HNRNPA2B1, PRMT1, TCOF1, PCM1, DKC1, MCM2, SRPK1, HNRNPA1, IMPDH2, NUCLEOLIN, FUS, RBMX, SRSF7, CENPF, DNAJA1

Set: SMARCC1
